# SOX6 (SRY-box transcription factor 6)

Organism: Homo sapiens
Source: ChEA3 tissue library, skin
Content: genes co-expressed with the factor in samples of this tissue

Co-expressed genes (300):
CNTNAP3B, GAN, CPEB2, TNFRSF13C, CLCN3, CLEC2A, ABO, FBXW7, TANC1, PCMTD1, LRIG2, SHTN1, MAP3K1, NEBL, AADACL2, KMT2E, MKRN1, RAB3D, FAM153B, CD1A, ZNF273, TPRG1, TMEM106B, L3MBTL4, SH3BP2,
TNFRSF19, NAB1, TULP4, GRAMD1C, CA13, SIAH1, FAM135A, LDLRAD3, UVSSA, DLG2, ZC2HC1A, NHSL1, SLC19A2, ID4, ZFP14, PLEKHA1, BCL11B, C11orf71, RPS6KA5, PPP1R2, ATP7A, MAF, OTUD7A, ANKRD46, TMEM168,
FAM221A, TFAP2C, ZBTB18, KIF21A, ACADL, AC025335.1, RP11-504P24.3, MYB, MREG, AFTPH, SLC16A10, RAB14, ATAD2B, CHPT1, SLC22A3, GLCCI1, BCL11A, CD1E, PREPL, RORA, SLC9C1, KLF8, SRRM1, UBE4B, MTHFD2L,
ZBTB43, GABPB2, ZNF677, SPAG16, PDCD4, EPS15, LRRC1, HYCC2, RCOR3, FAM153A, ZNF224, ZNF431, BTC, GLB1L3, HAL, TPH2, BRWD3, YTHDC1, EPB41L4A, ETFBKMT, CTNNBIP1, IL33, CLEC4E, POTEC, YTHDC2,
TM2D3, PCMTD2, HIPK1, RABL2A, VPS36, CLDN8, ZNF548, KRT77, CLPX, PLEKHF2, AXIN2, CH507-9B2.9, SLC15A1, CD9, KIF13A, RAB6A, USP6, TAF1, ZFAND6, IQANK1, PANK1, NFIB, N4BP2L1, SPTLC3, TAPT1,
POLR2M, ENDOU, CDC37L1, HACE1, SLC22A5, SCD5, USP32P1, ZNF772, MTCO3P39, RETREG1, XK, OTUD1, OR11A1, FBXO3, RMND5A, MBTD1, RP11-231E6.3, CENPP, NPY1R, RPL23, ARHGAP12, NIPAL1, ASTN2, LTV1P1, EGLN1,
YPEL2, TRIT1, ZC3H6, RALYL, HECA, MYLK4, RUNDC3B, SMIM14, GIPC2, SLC25A30, AFF1, NHLRC3, HOOK3, CPEB3, MAP4K5, ZDHHC21, REXO1L1P, AC005251.3, SRGAP2C, GATM, FRK, RP11-569G9.7, PEX11B, OARD1, ALG13,
MLIP, INTU, P2RY1, BPIFC, ELMOD1, CFAP69, NDUFA5, GJA1, KPNA5, KCNV1, GABARAPL2, OR4A3P, PGAP1, TRA2A, GCH1, EPPK1, ADH4, GCG, GLTP, ETV3, CLIP4, MBNL2, PPP6C, HOMER2, CYP46A1,
TET3, RABGAP1L, CCL28, PPP4R3A, LINC02898, KLRF2, FAM180B, RAB40B, ATP10B, CDC42SE2, SLITRK2, SNIP1, ADAM32, CCDC122, BMP7, MOB1B, AC002310.17, CSMD3, ZNF550, LONRF1, MEAF6, UBN2, PPP1R14C, STK24, ARPIN,
SLC49A4, PSMD5, PCF11, GRIP1, RP11-493E3.1, PSMG4, CNOT2, FEM1B, RNF149, MAT2B, AC005351.1, TBC1D32, MPP7, RP11-326L17.1, PROM2, GSTA4, P2RY14, MPZL3, NFIA, ZC3H11A, SULT1B1, ZKSCAN1, EIF4E, SLC71A3P, RAB2B,
ASB4, TRAPPC3L, ARHGEF35, YTHDF2, CCL15-CCL14, TDRD6, TMEM45A, LARP7P4, TMEM182, FSIP2, RP11-35D5.4, SHPRH, SPATA6L, SYT17, H3-3B, CTD-2287O16.1, SIPA1L3, RAB1A, ITPRID2, RP11-452D12.1, MANSC1, STX7, CIR1P1, CES5A, RAB11A,
ARAP2, TMEM65, CIR1P3, NXNL2, FAM204A, ZNG1F, NMNAT3, TFAP2A, CNTD1, UGT2B26P, SULT1E1, CLEC9A, RAPGEF4, CTC-311G1.1, TMEM212, ANKRD42, LSM14A, LRATD1, GPR137C, RP11-560O20.1, CLDND1, FAM76B, CHRFAM7A, CTDSPL2, MIPOL1
